GO term: C-X-C chemokine receptor activity
Species: Canis lupus familiaris
Database: Gene Ontology annotations
Description: Combining with a C-X-C chemokine and transmitting the signal from one side of the membrane to the other to initiate a change in cell activity. A C-X-C chemokine has a single amino acid between the first two cysteines of the characteristic four cysteine motif.
Identifier: GO:0016494
Parent terms: is a chemokine receptor activity
Child terms with annotated genes: C-X-C motif chemokine 12 receptor activity (1)
Aspect: molecular function
Evidence codes: IEA electronic annotation

Genes annotated directly: enables, IEA (7):
CXCR5, CXCR2, CXCR6, A0A8I3SA57, GPR25, CXCR3, ACKR3

Further genes annotated to more specific terms (1):
CXCR4
